# H3K4me3_fibroblast of lung_hg19_2

Organism: Homo sapiens
Source: Harmonizome dataset ENCODE Histone Modification Site Profiles
Set type: histone modification site profile
Association: gene-histone modification site profile associations by modification of histone near gene in cell line
Measurement: histone DNA-binding by ChIP-seq

Genes (2163):
ABCD4, ADCK2, COQ8A, ADRA2C, AAAS, C3orf36, C1orf53, C2CD5, ARTN, ATAD3B, CCDC107, BSN, CCDC138, CCND2, ADAR, CADM1, AP3M1, APOBEC3C, YJU2, ACBD4, AP4E1, CC2D2B, BBS12, ACOT7, CAPS2,
CCDC178, CEBPA, CDC42BPA, CBX8, ATAD2B, C9orf78, AATF, ANK3, CDIN1, INAVA, CCNK, ARMC10, ACTMAP, CAHM, ACP3, ANXA5, B3GNT9, CARS2, ADIRF, ABLIM2, BARHL1, XTBD1, ALG13, CEP131, CCDC144BP,
CCDC80, CCDC7, CCDC171, ARL2-SNX15, ABAT, ARL2, AFG3L1P, CABCOCO1, AP3B2, ATRX, CARNS1, ARAP2, BCAR3, ALX1, BCAS4, CALM1, CEP76, CDYL2, ANXA7, ANXA3, BHMT2, ARFGEF1, ABHD4, BRI3, ARL4C,
ADAMTS2, AHSP, ATP5F1C, APIP, ARHGAP19-SLIT1, CDCA2, APRT, CEBPG, ATP6V1C2, ACOT9, ASF1B, CDC25A, CIMIP2C, CCDC169, ADPRM, ADORA1, C1D, CD58, DMAC2, CD24, C1orf198, EPCIP-AS1, ANKRD13B, ARNT, ABHD18,
ACTR1A, ATP5PO, ABHD13, BBS9, CCDC174, ADAMTS4, BCAP29, ADCY9, MTRES1, ARID4A, ALG2, CFAP418, CDC20, TMEM266, ATP5IF1, BRWD1, CDK6, ALG8, ASB5, ATP10D, APOA1, BDNF-AS, CCNT2, AMIGO3, ARMCX1,
ANKRD52, ARID5B, CCNI, ARHGEF1, ADRB1, BORCS7, CDK5R1, CCDC92, BICDL1, ALDH1L1, APAF1, ACYP2, ACVR2B, ACP2, ABCE1, ANKMY2, C22orf46P, ACTR5, CCDC42, CDC37, APOL2, AP2M1, CDC14A, PCOTH, CBLB,
CERKL, BBX, CACTIN, APOOL, CD38, CAMTA1, AGRN, ARSB, ABRACL, BTF3, CCDC38, CDRT15P3, B4GALT3, C1orf115, ACAD8, CAPRIN1, RLIG1, BBC3, ANKRD63, ABCD2, CDK14, ATIC, PVALEF, CASK, ARSK,
ALG10B, ATXN1L, BLOC1S6, BOLA3, AKR1A1, ATP1A1, ADAMTS7, CCDC28A, CASS4, AGO1, ADAMTS20, CENPS-CORT, CCDC43, BRIX1, ARL15, ARMC8, BLOC1S1, DCPH1, AVL9, ATM, CCNL1, AFF1, BARX2, CCDC69, ARHGAP12,
CALY, ATG10, ATF6, ARF6, FIMP1, C1orf216, CA12, ASCC3, CEP83, CCT6A, CBARP, C2orf68, ANKRD34A, ANAPC5, ACVRL1, ADIPOR2, AMZ2P1, BRD4, CAPN10, CD2AP, ADCK1, APLP2, CENPC, AMPD3, ACTN4,
BCCIP, AP2A2, ADCY3, POPDC1-AS1, ADRA1D, CCDC86, CARM1, AMPH, CCT7, AUP1, ARL4A, ANO8, ALG11, CD276, CFAP206, C11ORF48, C16orf86, FAM241B, ACTN2, BRCC3, C3orf18, BIK, ATOH7, PRXL2C, ATP11A,
ABHD15, CCSER1, CERS4, ATP7B, BUB1, C1orf21, ARFIP2, BTBD8, CDK5R2, C18ORF21, CDK20, C1GALT1C1, REX1BD, CAND1, BLOC1S1-RDH5, CDS1, ATP5MJ, CDC25C, BCO2, C1orf50, LINC01621, ABCD1, AP4B1, CFAP77, C22orf15,
C8orf44, ACO1, CCL2, CCDC184, CBLL1, ADHFE1, CCDC110, CENPU, ARSD, CAMKV, ACVR2A, CEBPZ, ADAT1, ATP2A2, C1QL1, ARL13B, BTBD1, ATXN7L3, C1orf122, CFAP36, ADM5, BCL2L2, ANKRD29, AURKAIP1, AVPI1,
CDKN1A, ATL2, ADGRB2, BCKDHA, CCDC25, C5orf22, ADISSP, CCDC148, CENPW, ADCY6, ARHGEF37, CALCB, CFAP97D1, TMEM268, ALG1, CARINH, ATP1B1, PGCKA1, PRMT2IP, CD1D, BLCAP, CDC14B, ACTC1, SAMTOR, BCR,
ARIH1, C10orf88, ASNS, ABCG4, BEND6, PEAK3, ARHGEF39, SMIM29, BLM, ANGPTL1, ACTR10, CDHR2, LINC02897, ANKRD13C, APBB3, CDKN2D, AP1AR, BIRC2, CACHD1, BBS7, LINC02693, CEP135, ANTXR1, CD46, ATG7,
C17orf100, ARPC3, CCDC74B, C9orf163, ASS1, ATL3, BECN1, ARL2BP, BTC, ACCS, CCP110, BEX4, AJM1, AZIN2, CDCA5, CENPF, BTN3A3, CCSAP, AARS2, B3GAT3, ABCC6, ARHGEF18, ACAD9, CBR3, ALS2,
CCDC62, AMER2, VMA22, C19orf38, ATP6AP1, AKR1C1, CCDC88A, ATOH8, CDK9, CCDC68, ARL5C, ODAD2, ANKRD30BL, C2CD4C, ANKS3, ARAF, FAM174C, ALKBH5, BCOR, ANKRD26, ANKRD17, BORCS7-ASMT, BRAT1, BRI3BP, C3orf52,
CHCT1, ABHD5, GRK2, CCDC82, BMI1, BIN3, CDKL2, ATP10A, CALCRL, ATF6B, AK8, B4GALNT2, TEDC1, CCNDBP1, FBXW10B, CFAP90, ACTRT3, C1QTNF7, NICOL1, ASAP1, ARSL, CCDC89, ASB2, ASB7, CDON,
ABCA17P, C11orf68, ADARB1, AASDHPPT, ALPL, ACADVL, ARID3A, BANF1, CCDC126, AEBP2, MAIP1, AHCY, C14orf132, ADPGK, ARF5, C14orf119, ATF1, CCSER2, ABCC5, CFAP221, CAMKK2, ARMC7, CC2D1B, CCDC122, ARHGAP26,
CAMSAP1, ARL5B, ANKLE2, FNDC11, APH1B, CARNMT1, CA7, ZNG1E, APPL2, BCHE, TMEM267, CDKN2B-AS1, CAPRIN2, CEP126, ADAP2, ATP6V1C1, CFAP65, CCDC186, BASP1, AIMP2, BEND5, ANKIB1, BMP2, ATG101, ADAMTSL1,
ADAMTS6, ATP5MF-PTCD1, BABAM2, AMER1, APLF, CDK12, TMEM121B, ARL6IP4, ACE, CIMIP5, ARHGAP19, ATXN1, CCS, FMC1, BCKDK, C11orf87, CENPK, BTG3, AHDC1, ATP6V1H, CFAP73, CDH13, CD44, CCDC9B, CEP152,
CENPE, BRD8, ATG2A, B3GALT5-AS1, BLZF1, CCDC24, ALG12, CDK15, CD4, CDK8, ADGRA2, ALOXE3, ARFGEF3, AK5, ANKH, ARHGAP22, AKAP9, ACOT13, CD82, SPMIP4, ANKRD53, ADAM23, ANKRD13D, ARF3, ADAM15,
POPDC1, CAMK1, ARHGAP33, CALD1, BCL2L11, ANK2, ALDH6A1, BRSK2, ALDH9A1, INSYN1, CARS1, AKR1E2, CD34, RPP38-DT, ADGRV1, B9D1, ANO4, CDKN2AIP, CCAR2, CENPQ, CBS, ASPHD1, ATP8A2, CD68, CENATAC,
LMTK1, BIRC6, AGPAT1, ASPSCR1, MICOS13, CELF4, ALKBH1, CEP250, AKNA, RUSF1, C11orf65, C12orf43, CDK1, AGA, BAP1, PALM2AKAP2, CDC5L, CCDC77, BIRC3, BTBD6, CDC23, ALKBH2, C5orf15, ADGRG6, ARMH3,
CCNO, ACSS3, TOP6BL, BPGM, LINC02875, ABHD2, ABL2, ADK, ARID3B, ANKS1A, CDK5RAP2, BCL2A1, ANO3, ANAPC7, BIN1, ABCC10, B4GALT5, CERS5, ABR, CFAP299, CCDC22, C12orf60, AP1G2, C11orf24, CCT6B,
BLVRB, ACTR6, AASS, ALDOC, C6orf132, MCUB, ABCB10, ADGB, C3orf62, CEP70, CDC42EP1, ANKAR, AGL, CFAP119, CCDC137, ABTB1, C8orf44-SGK3, ATP5F1B, CDC42EP5, CENPP, BCDIN3D, CACUL1, CDH4, AADAT, C8orf76,
CRYBG1, ACACA, ARSA, ARHGAP10, B3GALT2, MRNIP, ATXN7L3B, AK3, AS3MT, CASP6, C5orf52, B4GALNT4, CFAP161, ASAP3, BCL3, APPL1, AKT1S1, CCT3, ARIH2OS, ATRIP, CEP41, ARAP3, CDK4, CDIPT, ASXL2,
B3GNT1, CCDC3, ANKRD12, ANAPC2, BYSL, CD164, ACAP3, AP1S3, GATD3, CCDC81, AP4M1, NAXD, APOL1, ATF4, ATOH1, APTX, ATP2A1, AIMP1, AIFM1, CBLN3, CCDC85B, CDK5, ARPP19, ALG10, ARID3C,
CCNE1, ALDH1L2, CAPN1, ANKRD24, BNIP3L, BCAR1, ATG4D, AP2B1, CABYR, CEP78, APBA1, ADPRS, BHLHE41, LINC02913, ARHGEF17, BBOF1, ADAM19, ATP1B3, ATP9A, BID, ATF3, BCAP31, CEP85L, BOK-AS1, ARMCX6,
AARSD1, ZNF22-AS1, BTBD3, CD151, CAMKK1, CCNC, CERS6, ARRDC1, C6orf118, CDK16, BMP1, ARFGAP2, TRMO, CD320, BCAS2, ATP5MC3, CACNA2D1, C1orf94, MAPDA, ACADS, CCDC127, B3GALNT1, APOE, CCDC40, ARHGAP31,
AFTPH, BCL2L13, ATP9B, SLF1, ASL, CASP3, CCDC87, CEP19, CCT6A2P, ACER3, BRD3, CACNA1S, CCDC134, ARV1, ABLIM1, AP1S1, AXIN2, BEST1, ARMCX4, BCL2L10, SPRING1, ALKBH4, BTN2A3P, ASCC2, ADAT2,
C2CD2L, ZNG1B, CDKN2A, B4GALNT3, CASP4, BRPF1, AEBP1, BCKDHB, CACYBP, CDC16, BAX, ARRDC3, BMPER, ARL4D, ABCC3, CAD, C1orf56, BAIAP2, CEP162, AMPD2, BCL2L1, ATP5PD, CCDC175, CAPG, ANKRD27,
CAPZA2, C1QTNF6, MOSMO, POLR1G, BANP, ACAA1, ADAMTS1, ARRDC2, CDC45, APH1A, CASC15, AVEN, CANT1, BEX2, CAMK4, ACTG1, ADGRB3, B3GLCT, SPINDOC, CDCP1, AFAP1, AHNAK, CABLES1, C9orf40, ADGRL4,
APLP1, CAMK2N1, ARRB2, CALHM2, ANAPC11, AKAP7, BAG3, ARG2, ARHGEF7, BOK, DEMA1, ANKRD42, ABT1, CES1P1, ADGRE2, CCDC71, C1orf159, C4orf33, ANKRD50, BSCL2, CAPN2, ATP1A2, ATF7IP, ARSI, ANOS1,
AUTS2, AIF1L, BDH2, CATSPERE, DNAI7, CACNB4, BEAN1, CDKN2B, C6orf141, ANKK1, CCDC124, ABCF3, ATP5MC2, CAPN5, ACOT2, APOBEC3G, ADM, ARPC4-TTLL3, CBY1, C2CD3, AHSA2P, AKIRIN1, CES2, CDKN1C, ATG12,
ALDH5A1, CAB39L, BORA, INTS13, ILRUN, BHLHE40, AVPR1B, B3GNT2, C1QTNF4, ARF1, MEIOC, B4GALT2, BTRC, ATF7, ABHD17A, CCDC32, ATP11B, AP5M1, AKTIP, CCNJL, ATPAF1, ADA, CENPH, ACTR1B, ACER2,
AGTRAP, BRF1, CASP12, BTBD9, AKAP5, AGAP11, GPAT4, CENPA, AMOTL1, BICD1, CADM4, ADAM22, BAIAP2L1, CD72, ARL1, CARD11, CAMK2G, ADAMTS3, S1PR3, CFAP210, CDR2, CALR3, C16orf46, ADD3, BET1L,
CCT5, ACRBP, ATP6V0B, C2orf76, RMP64, CFAP20DC, AFF4, AANAT, ATP6V0D1, CZIB, ATP6V1G2, ACTR2, CDC40, ABHD12B, CCR10, APBB2, BLOC1S5, ANKRD33B, ARIH2, BCLAF1, ASGR1, ANKMY1, AGAP3, TIMM29, APOL6,
ARL5A, HPF1, ARSJ, CCBE1, CA5B, CBL, RTRAF, BTN2A2, ATG4B, CDH15, CAT, BAD, ANGEL2, AGPS, BMP6, AP3S1, STMP1, ADM2, AKIRIN2, ANTXR2, CATSPERG, ATP6V0E1, RIOX1, ANXA11, CDCA4,
AIFM2, ADAMTS19, MIX23, C1QTNF2, QNG1, ACTN1, ASNSD1, ADRA1B, CEP120, BTBD19, BRME1, C9orf85, CDH6, ADCY1, BMERB1, METTL26, AKT1, TMEM132E-DT, B3GALT6, ACOT4, CCDC181, STUM, CDH11, C1GALT1, CENPO,
ACSL6, CDK11A, CDH3, ANKRD54, FAAP24, ARL6IP6, BNIP3, BCL9, CCDC34, C1S, ADAMTS15, CFAP68, CDKN2C, BMP8B, BFAR, AHCYL1, C9orf72, ACOT12, CADM2, AACS, ALKBH6, ACTN3, GON7, ACOT8, C10orf95,
VPS50, CA13, CA8, BCL2L2-PABPN1, ZNG1A, ATP6V0A2, BEND3, B3GNT4, ACSF2, CA11, CBX4, ATAD5, ASTE1, CDKN1B, ACD, C4orf36, BMAL1, AKAP8L, CD248, CACNG4, CCNG2, ACAA2, ASCC1, ATP6AP2, ARMH4,
GET3, ATP13A2, AURKA, BAZ2B, C1R, AFF2, CDC37L1, ADAP1, ANPEP, ARHGEF11, ABCA6, ATG14, ACOX2, CD63, BAZ1A, ERG28, BUD31, LTAP1, ARHGAP29, BTG2, C17orf58, CCDC112, CD2BP2, CALB2, RTL10,
CA14, ACAD10, BPTF, ABI1, AMIGO2, CCDC144CP, BRCA1, ADAMTS9, ATP6V1D, ANO10, ASB16, DGLUCY, CASZ1, ANKEF1, SPOUT1, GOLM2, CCDC15, NOCT, CDR2L, CAB39, CLMB, C19orf73, CDC73, CCNF, PHAF1,
C15orf40, CAP2, CEBPB, CCDC13, AGO3, CACNA1D, ATG9A, ABCB9, ARHGEF3, ARHGAP5, C17orf107, ALDH1A3, CAMLG, ATG4A, C15orf61, CCM2, ARL8B, SGF29, KICS2, CBR4, ARRDC1-AS1, ANKRD31, CCDC90B, CACNG6, BZW1,
C1QL3, CFAP276, ATP2B4, BBS4, BCL7A, FIRRM, ALS2CL, CACNB2, ARMCX3, ADGRL2, A4GALT, CDK5RAP1, CEP55, CEMP1, CELSR3, CCDC66, C1RL, C21orf91-OT1, C4orf46, ACP1, CARD8, ZNG1C, ACSM3, ABCA11P, CCNJ,
ARL6IP5, ASAH2B, ATG16L1, ATXN2, AAGAB, CDH24, AMOT, BMS1P4, CDS2, AFMID, AK7, BMAL2, ALYREF, AIG1, BSN-DT, ATP7A, ALDH7A1, ABI2, CFAP300, ARK2N, ADAMTS9-AS2, ANXA6, AQP11, C22orf39, CAPNS1,
ANKRD18B, AMDHD2, CETN4P, CD274, ASB6, TRAPPC14, CAGE1, CCNYL1, ACSS2, BST1, ANO6, NDUFAF8, CAMK1D, BFSP1, AGBL5, CCZ1, GPAT3, CCT8, CCNI2, CCNB1, LIAT1, CDC42, ABHD17C, ARL14EP, AMN,
CCDC14, ALG5, ATP6V1B2, CBX5, BATF2, ADAM17, CASKIN2, APEX1, AZI2, CD47, ANKRD6, AGBL3, CCAR1, BRWD1-AS1, ARPC1A, AZIN1, ATF5, ANP32A, ATG2B, CABLES2, ARMCX5, AP3D1, CCDC18, BTD, ADO,
C11orf71, C19orf53, ASAH1, BROX, C3orf80, BCAM, CCDC12, ARHGAP42, ASCL1, ARPIN, ARHGAP44, VXN, CCDC152, ABHD17B, ARL9, CACNG8, CACTIN-AS1, MYG1, ACTL10, PAXX, AP2A1, ANAPC1, CBR1, C12orf71, MTNAP1,
ACSS1, CPLANE1, BTAF1, SLIRP-OT1, BRCA2, AOX1, ATP8B3, APEX2, C20orf144, ABCA2, ODAD1, ACAT1, AKAP11, AMN1, SNHG32, AKR1B1, CAMK2N2, AKR1B10, ASF1A, ALKBH8, BUD13, BPHL, ATP8B1, BTF3L4, AGPAT2,
ANP32B, ATL1, CCNA1, ARID1B, CENPM, BOLA1, ATP5MC1, CDC26, ASB8, C14orf39, CAPN7, ATF2, ARL3, ARRDC4, C18orf32, ODAD3, APC2, ATP5F1A, CPAP, CDH2, AREL1, CAMSAP2, BMS1, C6orf89, ASB13,
AASDH, BSDC1, BOD1, GRK3, VPS35L, ARHGEF26, ATXN7, CELSR2, DMAC2L, NKAPD1, ADAMTS10, CENPN, KCNJ5-AS1, AHCTF1, CDK7, CCDC78, CCZ1B, CASC3, CD83, ABCA7, ADGRE5, DORIP1, BGN, ABCF2, CDC25B,
C2orf69, CCNE2, ACTG2, CCDC59, AGO2, BAK1, C19orf48P, CALCOCO1, BICC1, RMC1, ANGPT1, BOP1, CARD16, C8orf48, CALM2, ADIPOR1, BCL10, CENPV, CENPBD1P, BATF3, APOLD1, ALKBH7, ABCB7, ATF7IP2, CCDC85C,
ANKLE1, ATXN3, ARMCX2, C1QBP, CAV1, C21orf58, PKD1L1-AS1, BACE2, BAMBI, CEP95, ACYP1, ASAP2, CCDC83, ADPRH, AIRIM, AXIN1, CEP164, ANKHD1-EIF4EBP3, CASC2, ATPAF2, ADAM10, BRWD3, CEMIP, BBS5, BSG,
CD8A, CDKL3, BLVRA, CDIP1, CCDC57, CAPN15, ADSS2, ABCC6P1, CCDC50, ANKRD16, AGTR1, AFG3L2, C19orf12, BTBD7, C18orf54, CARD10, BCL7C, CEP350, CCDC185, CDKN2A-AS1, APPBP2, ARFIP1, ATP5F1D, CCRL2, ARMC6,
APCDD1L, CEP15, ANKS1B, WASHC3, CEND1, ATP6V1A, CDNF, DNAAF9, C16orf95, CCDC93, CCNH, AKR7A3, ARHGEF28, BBS2, ALG3, BCL2L12, C6orf52, APEH, CAMTA2, FAAP20, AXL, CENPI, C1QL4, ATP6V1F, C12orf56,
C1orf35, C3orf38, LINC02872, WDCP, CFAP184, FAM241A, BLOC1S4, AP5S1, KYAT1, ACO2, ARGLU1, ANGEL1, CC2D2A, AK4, B4GALT7, AGK, DIPK2A, CCDC150, CHLSN, ALDH2, ACHE, ACTR3, ANGPTL5, UQCC6, ALG9,
ANKRD19P, CATSPERT, BRMS1, CATIP, ANXA2R, ARC, ARID1A, ARHGEF10L, CDK11B, BLOC1S2, ADAMTSL5, CCT2, ALDH18A1, ACAP2, CCNB1IP1, AKAP1, AKIP1, CACNA1H, CCDC142, C2CD2, CDK2AP2, HOATZ, BZW2, CDC6, CAPZA1,
ABHD10, ADAM11, ALDH4A1, CDH18, ASTN2, C10orf53, CARD6, CCDC102B, ADAM12, AK1, VSIR, CCDC51, ANKRD33, C3orf70, ATN1, ARPC2, TEDC2, AMBRA1, ARMC3, ARHGEF9, BLOC1S5-TXNDC5, CAP1, AP3S2, APMAP, YWHAH-AS1,
ATP8B2, ASB3, EMSY, SNHG28, ABHD6, ANXA1, CIMIP6, CEP72, ANKS6, ANKRD45, RNF32-DT, CDK18, CDADC1, FERRY3, CARF, AGBL2, ANKRD36, CENPB, ABHD14A, CASP2, AIP, ANKRD40, C22orf23, CELSR1, BDNF,
CBFB, ADAMTS14, CDC42EP2, CD74, ANKRD13A, B3GNT5, PAK6-AS1, ARHGAP20, ABHD1, BUB1B, MIR1915HG, APOO, BNIP1, CBX7, ANG, CATSPERD, ATOX1, ANKRD9, ATRNL1, ANO2, CEPT1, CBX3, DOCK8-AS1, ATG5, AMDHD1,
ATRAID, BBS1, ADNP2, AHR, AOPEP, CDC42SE1, AFAP1L1, BPNT1, ARHGAP1, CAMK1G, CD302, ABHD11, CAND2, ACOT1, CCDC167, CEP57L1, ADGRL1, AGGF1, AP4S1, ANKRD37, ACTR3C, CDC123, CA2, ASPHD2, C8orf34,
BRAP, ARL6, CERCAM, ARL10, CACNA1A, ARHGEF26-AS1, BARHL2, BMP8A, BKGD, AEN, CCDC102A, CEP68, CBX6, C20orf96, DNAAF19, ATP6V0C, CD160, ABHD14B, AAMP, AP3M2, BAHD1, C1orf54, ARHGAP17, CD109, BCL6B,
APBA3, AJUBA, CDK10, CASP7, BOLA3-DT, CDK5RAP3, ACTL6A, CDH12, BAG1, BRINP2, RBIS, BACC1, TSLIG2, HDHD5-AS1, AGMAT, YJU2B, CASP10, BICD2, ALG14, ARF4, CFAP298, CCNL2, AQP5, CCDC160, APOBEC3F,
LINC03042, BAZ1B, ANAPC16, BLOC1S3, CDC7, CALU, CDC34, ADCK5, CEP85, TLE5, AMD1, APOBEC3D, CFAP43, ANKRD35, BHLHA9, BDP1, ALAD, C2orf42, CCDC97, CCT6A3P, ANAPC13, ANKRD34B, BCL7B, ALCAM, ALKBH3,
HDIP1, ATRN, AQP3, ART5, ADAM9, BANK1, CD14, ARMC2, ATP5F1E, CEP104, ABHD8, C8orf82, ARHGEF2, CD81, EPOP, AHNAK2, ABCA1, ARID2, BBLN, ALDOA, APP, ARAP1, CCKBR, C12orf75, CACNA1C,
ARFGAP3, C1orf220, ALDH1B1, BORCS6, CDK19, CATSPER2P1, TWNK, ASXL1, ARPC4, BMPR2, API5, ARHGEF10, ARHGAP11B, CEP44, CDK13, ALDH1A2, CBX3P2, CABIN1, AMOTL2, AARS1, CDK17, CCT4, AKAP8, ATP6V0E2, BTG4,
ATP1A1-AS1, AGAP1, ASPM, SPMIP3, ARHGDIA, ANKRA2, CA5BP1, BCL2, ATP6V0A1, ARMH1, C1orf174, ANKRD11, ARHGAP24, ACSL4, ADORA2B, BOD1L1, HIKESHI, CCDC9, ACSL3, CELF6, ADCY5, CARHSP1, BNC2, BCL11B, C6orf62,
NCBP3, CEBPD, ATP6V1E1, AK9, CDPF1, ARID5A, COA8, CDAN1, B3GALNT2, CCNT1, CDKL4, ATG3, BET1, ADAM33, CCDC8, ARPC1B, ABCA5, ADNP, ABCC1, ATXN2L, CENPL, CCDC28B, COQ8B, SVBP, AUH,
AURKB, ADAMTS5, C1orf52, AGBL4, FSAF1, APC, CCNA2, BAZ2A, ATP1B2, AP5Z1, ARFRP1, ATP5MG, ANO1, CDKL1, ATP6V0CP3, AR, GPRASP3, ACTA2, AHCYL2, CAAP1, AGPAT4, B2M, ASTN1, HROB, CDK2AP1,
CCDC170, CDK2, ANP32E, HAPSTR1, ATP5ME, C5orf63, ADRA2A, ASH2L, MACIR, TMEM250, ADGRF3, BRPF3, ALOX5, CACNB3, ADD1, RAB5IF, CBX2, BDKRB1, CDKAL1, BACH1, ADI1, AUNIP, CERS1, ACTR3B, C9orf50,
CEP57, ADAT3, ATG13, AGTPBP1, AARD, CACFD1, ABCB4, CDC20B, ATE1, ACBD5, C7orf25, BMS1P1, CDCA7L, ANKRD49, ABI3BP, AMZ2, APLN, ARCN1, ACADL, C7orf57, CCND1, PEX39, BTBD10, MISO1, ADGRD2,
BTG1, B4GALNT1, CASP8AP2, CETN3, BRD9, ABCG2, AXDND1, ANKRD36B, ATP13A1, CCDC159, ACADM, C19orf47, C9orf43, ANKRD10, ADSL, BRD7, ANGPTL2, ALDH16A1, CCDC169-SOHLH2, BTBD2, C11orf91, CENPS, BACE1, CIROZ, ANKZF1,
AHSA1, ARHGAP23, CFAP410, PGGHG, CALCOCO2, ACBD6, BCAT1, ATP8A1, B3GAT2, ARHGAP18, CAST, BAG4, ATAD3A, AKR1B15, CADPS2, CYREN, BNIP2, BRD1, BABAM1, TRIR, AAK1, ABCA3, ARHGAP6, ACBD7, AGO4,
AMIGO1, ASB1, CCPG1, BUB3, BAG5, CCND3, CACNB1, B4GALT6, ATAD2, C1RL-AS1, ARL6IP1, AIDA, BHLHA15, KNL1, CCDC74A, CCNB2, CCDC163, ABL1, COXFA4L3, ARRB1, ANAPC4, ALMS1, DNAAF8, ALDH3A2, APBB1,
CD9, CALM3, ARFGEF2, CCDC85A, ACVR1B, ATP6V1G1, SHFL, C12orf57, B4GALT4, BOC, BDKRB2, AKAP10, ACADSB, AK2, JHY, ALX4, CD59, BRINP3, BCAN, CCDC177, CCDC157, BRSK1, BAG2, CYBC1, ACIN1,
AKR7A2, BTN3A2, CEP170, ATXN7L2, CAMKMT, ACAD11, CEP97, BACH2, ARPC5L, C11orf58, ARHGAP21, ABTB3, ACLY, C21orf91, BRK1, ATP5PB, CCDC180, C11orf96, AGFG2, ABCA8, ARMC1, CACNA1G, ANKRD44, IFTAP, ATP5PF,
ARID4B, B3GNT8, ANKRD46, ABCB8, ALG6, CCDC136, C6orf120, C2CD4A, AMMECR1L, ACSF3, BCAT2, ANKDD1A, CEP170B, CDA, CANX, ODR4, AGPAT5, AAR2, C2orf15, AAMDC, BMPR1B, BRF2, ABHD12, ASPH, ATG16L2,
C5orf24, ACOX1, CASP9, ABLIM3, AP3B1, C8orf33, CASD1, ACTB, AMACR, ADH5, ACAT2, AP1S2, CDKN3, BIRC5, LY6S-AS1, ABCB6, CCDC6, AHI1, LINC02908, CFAP263, BCS1L, DEPP1, C19orf25, ASIC1, CCNG1,
CLBA1, ACTR8, ATAD1, BMPR1A, C8orf58, CCDC121, ADRM1, ADGRA3, ASXL3, ARNT2, ARL16, ARVCF, ANAPC15, CBFA2T2, ASCL2, CC2D1A, ADCY4, BIVM, CBX1, DRC2, C10orf67, BCL9L, BLMH, CDC27, BMP3,
ARHGEF12, B3GALT4, BEST4, ZFTA, AP1G1, CD55, AIFM3, ACVR1, ARHGEF40, CD200, ADH1B, BBS10, ATR, ARFGAP1, AKT3, CCDC88C, ANKRD18A, BTN3A1, AKAP12, CEP295, CEP89, CDC42EP3, CFAP20, KYAT3, BAHCC1,
BMF, CCDC117, C1orf74, B4GALT1, BAALC, ADRB2, ATP2A3, ARHGAP4, ANKRD18DP, ASB16-AS1, CCDC47, BRMS1L, NAXE, AKT2, CENPT, IHO1, AP2S1, TCIM, C19orf44, CEP192, C5orf34, BRAF, AREG, ABHD14A-ACY1, ANXA2,
BAALC-AS2, ACOX3, BMP2K, CEP290, CERK, CDV3, BCO1, CCDC106, SELENOH, CDCA8, ANKFY1, INTS15, CCDC71L, BTN2A1, CELF1, AGPAT3, CDT1, AKAP13, ALK, ABCC4, AQR, ACP6, ADAMTSL4, ATG4C, CDCA3,
BTN1A1, CCDC39, CELF5, ARMC5, CAMK2D, MTRFR, ANAPC10, ARHGAP5-AS1, PIERCE1, ANGPTL4, AMFR, CCDC146, AGFG1, BCL6, ABTB2, QTGAL, CDO1, ARHGEF25, ANKRD28, B9D2, CCDC61, BCL11A, APOM, CASKIN1, CD40,
C8G, CEP63, CDCA7, APOBEC3B, CARD19, ART3, ARPC5, CAPZB, BCAS3, ACBD3, ADSS1, ANKRD39, ADAMTS12, CDC42SE2, BBIP1, CDC42EP4, ATMIN, ALAS1, CERS2, ANKHD1, BRIP1, ARPIN-AP3S2, CEP112, BMP4, CDC42BPB,
C17orf75, ACVR1C, ACSL1, BNC1, C1QTNF1, ATXN7L1, RIMOC1, ARHGAP11A, SPACA9, CSTPP1, LINC02817, FAAP100, ATXN10, ALPK1, ARMCX5-GPRASP2, APOC1, CDKL5, SHLD1, CD99L2, ADAMTS8, ANLN, AP1B1, NOPCHAP1, ANXA4, C14orf93,
BARD1, ATP5MF, ASH1L, AP1M1, CALR, CETN2, ARL8A, ACY1, ABCD3, CAV2, ABHD3, ASRGL1, ARMC9
